GO term: glycolytic process through glucose-6-phosphate
Species: Mus musculus
Database: Gene Ontology annotations
Description: The chemical reactions and pathways resulting in the breakdown of a carbohydrate into pyruvate, occurring through a glucose-6-phosphate intermediate, with the concomitant production of a small amount of ATP.
Identifier: GO:0061620
Parent terms: is a glycolytic process through fructose-6-phosphate
Child terms with annotated genes: canonical glycolysis (23); glycolytic process through glucose-1-phosphate (4)
Aspect: biological process
Evidence codes: IC inferred by curator

Genes annotated directly (1):
- Gpi1 (glucose-6-phosphate isomerase 1): acts upstream of or within, IC PMID:1235912; IC (occurs in sperm; occurs in liver) PMID:7277315; IC (occurs in sperm; occurs in testis) PMID:7277315

Further genes annotated to more specific terms (25):
Aldoa, Bcl2l13, Eno1, Eno2, Eno3, Foxk1, Foxk2, Gale, Galk1, Galt, Gapdh, Gapdhrt, Gapdhrt2, Gpr87, Hk1, Hk2, Pfkl, Pfkm, Pfkp, Pgam1, Pgam2, Pgk1, Pkm, Tpi1, Yap1
